PC-3
Homo sapiens, Harmonizome dataset GDSC Cell Line Gene Expression Profiles

Set type: cell line
Association: gene-cell line associations by differential expression of gene across cell lines
Measurement: gene expression by microarray

High expression (113):
- ANXA7 (annexin A7)
- ZNF248 (zinc finger protein 248)
- CUL2 (cullin 2)
- GBX2 (gastrulation brain homeobox 2)
- MRPS16 (mitochondrial ribosomal protein S16)
- DNAJC9 (DnaJ heat shock protein family (Hsp40) member C9)
- ICMT (isoprenylcysteine carboxyl methyltransferase)
- TFCP2 (transcription factor CP2)
- GPR153 (G protein-coupled receptor 153)
- TFF2 (trefoil factor 2)
- CGRRF1 (cell growth regulator with ring finger domain 1)
- SAR1A (secretion associated Ras related GTPase 1A)
- GPR17 (G protein-coupled receptor 17)
- METTL13 (methyltransferase 13, eEF1A N-terminus and K55)
- KAT6B (lysine acetyltransferase 6B)
- ECD (ecdysoneless cell cycle regulator)
- ZNF365 (zinc finger protein 365)
- KLHL20 (kelch like family member 20)
- SLC35F2 (solute carrier family 35 member F2)
- ADGRF1 (adhesion G protein-coupled receptor F1)
- GPR4 (G protein-coupled receptor 4)
- PIGC (phosphatidylinositol glycan anchor biosynthesis class C)
- NOX5 (NADPH oxidase 5)
- KIFBP (kinesin family binding protein)
- ACP6 (acid phosphatase 6, lysophosphatidic)
- PSMC6 (proteasome 26S subunit, ATPase 6)
- B3GALNT1 (beta-1,3-N-acetylgalactosaminyltransferase 1 (Globoside blood group))
- ZSWIM8 (zinc finger SWIM-type containing 8)
- PNMA1 (PNMA family member 1)
- COL13A1 (collagen type XIII alpha 1 chain)
- CAMK2G (calcium/calmodulin dependent protein kinase II gamma)
- ADK (adenosine kinase)
- NPEPPS (aminopeptidase puromycin sensitive)
- SEC24C (SEC24 homolog C, COPII component)
- HOXB13 (homeobox B13)
- ELOC (elongin C)
- PLA2G7 (phospholipase A2 group VII)
- VTI1B (vesicle transport through interaction with t-SNAREs 1B)
- TUSC2 (tumor suppressor 2, mitochondrial calcium regulator)
- NRBF2 (nuclear receptor binding factor 2)
- CDKN3 (cyclin dependent kinase inhibitor 3)
- FZD8 (frizzled class receptor 8)
- INHBB (inhibin subunit beta B)
- TNFRSF11A (TNF receptor superfamily member 11a)
- CNIH1 (cornichon family member 1)
- PSEN1 (presenilin 1)
- PXN (paxillin)
- ZNF185 (zinc finger protein 185 with LIM domain)
- DLG5 (discs large MAGUK scaffold protein 5)
- PI3 (peptidase inhibitor 3)
- DNAH7 (dynein axonemal heavy chain 7)
- ST3GAL1 (ST3 beta-galactoside alpha-2,3-sialyltransferase 1)
- FAM149B1 (family with sequence similarity 149 member B1)
- SH3BGRL3 (SH3 domain binding glutamate rich protein like 3)
- AGO2 (argonaute RISC catalytic component 2)
- SIM2 (SIM bHLH transcription factor 2)
- JMJD1C (jumonji domain containing 1C)
- FZD4 (frizzled class receptor 4)
- NPAS2 (neuronal PAS domain protein 2)
- DVL1 (dishevelled segment polarity protein 1)
- VDAC2 (voltage dependent anion channel 2)
- PPIF (peptidylprolyl isomerase F)
- FST (follistatin)
- SERPIND1 (serpin family D member 1)
- APOBEC3C (apolipoprotein B mRNA editing enzyme catalytic subunit 3C)
- SLC35B1 (solute carrier family 35 member B1)
- FEZ2 (fasciculation and elongation protein zeta 2)
- RGS2 (regulator of G protein signaling 2)
- ODC1 (ornithine decarboxylase 1)
- PRSS3 (serine protease 3)
- CCDC47 (coiled-coil domain containing 47)
- IL33R (interleukin 33 receptor)
- MTERF3 (mitochondrial transcription termination factor 3)
- PPARG (peroxisome proliferator activated receptor gamma)
- NOL9 (nucleolar protein 9)
- SLCO4A1 (solute carrier organic anion transporter family member 4A1)
- ERGIC2 (ERGIC and golgi 2)
- P2RY2 (purinergic receptor P2Y2)
- NRP1 (neuropilin 1)
- PRDX6 (peroxiredoxin 6)
- CLOCK (clock circadian regulator)
- ABI3BP (ABI family member 3 binding protein)
- NEFL (neurofilament light chain)
- FOSL1 (FOS like 1, AP-1 transcription factor subunit)
- PPP3CB (protein phosphatase 3 catalytic subunit beta)
- LRRC59 (leucine rich repeat containing 59)
- ZWINT (ZW10 interacting kinetochore protein)
- FOXN1 (forkhead box N1)
- PRRC2C (proline rich coiled-coil 2C)
- TFF1 (trefoil factor 1)
- NSF (N-ethylmaleimide sensitive factor, vesicle fusing ATPase)
- PHKA1 (phosphorylase kinase regulatory subunit alpha 1)
- CDH11 (cadherin 11)
- RER1 (retention in endoplasmic reticulum sorting receptor 1)
- DYNLT3 (dynein light chain Tctex-type 3)
- MANF (mesencephalic astrocyte derived neurotrophic factor)
- RBP4 (retinol binding protein 4)
- TACC1 (transforming acidic coiled-coil containing protein 1)
- KCNMA1 (potassium calcium-activated channel subfamily M alpha 1)
- ATG16L1 (autophagy related 16 like 1)
- CALB1 (calbindin 1)
- BAG3 (BAG cochaperone 3)
- ACTR10 (actin related protein 10)
- SIDT1 (SID1 transmembrane family member 1)
- SPAG9 (sperm associated antigen 9)
- ASAP1-IT1 (ASAP1 intronic transcript 1)
- ROCK2 (Rho associated coiled-coil containing protein kinase 2)
- FBXO28 (F-box protein 28)
- MPRIP (myosin phosphatase Rho interacting protein)
- COG2 (component of oligomeric golgi complex 2)
- SUMO3 (small ubiquitin like modifier 3)
- PTPN11 (protein tyrosine phosphatase non-receptor type 11)
- IQSEC1 (IQ motif and Sec7 domain ArfGEF 1)

Low expression (291):
STAT3, RAB5C, PAFAH1B3, SIL1, TMLHE, AFDN, ANKRD27, AATF, NCAM1, CBL, GATM, ADRA1A, KAT2A, FOXN2, LALBA, VNN2, LOC647070, STAT5B, MUC4, SLC1A2, SARNP, SSX3, PTEN, FAM13C, DMD,
BMP15, F13A1, TBX10, ADAMTS9, CTNNA1, LOC650293, OCLM, CTAGE1, OR2H2, BHMT2, ATP6V0A1, CIC, PDZRN4, CD2BP2, ADAMTS7, PRRG3, TSPAN14, SCAPER, PPP1R7, ADRA1D, CMAHP, LRRC19, PTPRC, MIER2, KCNA3,
MYT1L, ASTN1, CASP3, NPL, RPL18, C8A, ZNF80, NEUROD1, KCNJ10, PAX2, PCDHA6, C9, GDNF, ARNT2, EXOC6B, ABCC2, ASCL2, CCAR2, PKDREJ, FBXW4P1, SLC30A4, ITGAX, PTAFR, SLC19A3, MMP2,
NSG2, RNF17, MAGEB2, CDK5RAP2, ADAMTS20, NAT8, CCND2, FAM135A, PAPOLB, RFXAP, KCND2, CXCR6, SAGE1, CD40LG, TAPBPL, PARP6, SYT12, TEX15, MAB21L2, SLCO2B1, CTTNBP2NL, POU2F3, ZNF518A, ALPI, CYP4B1,
GABRP, SREK1, PHOX2B, MAGEC2, NRG1, H2BC15, HEXA, PSG3, TRAF1, ATP4B, AUTS2, CAVIN1, NEUROG1, CBLN1, MRAS, CYLD, EPO, GPR32, DTNB, RNF19A, HLA-DPB1, CXCR5, ELMO1, DAPK1, HHLA2,
PRX, TCL6, GRIN2D, AFF3, CCL11, MBD4, CXCR3, RCVRN, DEPDC5, TNNI1, FCAR, NAGLU, NR4A3, APOB, RPS17, CACNB2, EEF1A1, SCNN1D, KIAA0509, PIP5K1B, SPIB, CHRDL1, GLRA2, MINDY1, HPN,
PNPLA3, CYP2U1, NRL, KRAS, STXBP5L, ATF4, REL, CHRNA10, ITGB7, GPR68, FZR1, NTF3, NR0B1, HK3, SCG3, F7, GNAT1, IGLC2, IRX5, PGR, KLRC4, FAAH, FGD2, ST8SIA3, TIMP3,
APOM, MEPE, CYLC1, MS4A6A, CTAG2, CA2, LPO, MYOC, TRPV6, PTPN22, HSPB7, GSG1, DUOX2, RYR2, FPR1, LEP, FZD10, ADRB3, TNFSF11, CAPN9, GPR31, SST, PPP1R12B, PITPNM3, ATP10B,
AQP5, RABEP1, SPRR2C, CNOT7, AARSD1, GUCY2F, KLF8, PSG4, RAD50, SERPINB3, FAF1, RPL23, OPRD1, OSM, MAGEL2, SULT2A1, CHI3L1, FETUB, GUCA2B, PRSS21, HMG20A, CSN2, GALT, CD28, ARHGDIG,
NEFM, RRH, ZIC1, CD163, PCDHB12, ARMC8, RDH16, NFKBIB, FKBP5, PKLR, EZH1, MSL2, HERC3, LYPLA1, INSR, IL17A, PCSK5, NAT8B, HBE1, RPS3A, TMEM143, MAGEA4, SNCAIP, RPS18, ABCB1,
PTTG2, ATP6V1B1, FMO2, GRB14, MMP12, TPR, RAB2A, PDZD7, CALCA, DCTN5, SYN3, RAI1, LMAN1L, SLC2A3, CASR, PDPN, GATA1, BATF3, DLGAP1, TM6SF2, AVPR2, SCGB2A2, DOT1L, ACTL7B, RBMY2FP,
P2RX2, FOXI1, PRO2964, MBNL3, OTOF, TPRA1, CHRM2, DCT, ADAT1, BDKRB2, PAMR1, DCLK2, ADAM22, ENPEP, KSR1, RTN1
